negative regulation of stem cell differentiation
Homo sapiens, Gene Ontology annotations

Any process that stops, prevents or reduces the frequency, rate or extent of stem cell differentiation.

Identifier: GO:2000737
Parent terms: is a negative regulation of cell differentiation; is a regulation of stem cell differentiation
Regulates: negatively regulates stem cell differentiation
Child terms with annotated genes: negative regulation of cardioblast differentiation (1); negative regulation of hematopoietic stem cell differentiation (5); negative regulation of mesenchymal stem cell differentiation (2)
Aspect: biological process
Evidence codes: IEA electronic annotation; IMP mutant phenotype; ISS sequence or structural similarity

Genes annotated directly (11):
- NELFB (negative elongation factor complex member B): involved in, ISS; IEA
- LBH (LBH regulator of Wnt signaling pathway): involved in, IEA
- ESRRB (estrogen related receptor beta): involved in, ISS
- HNRNPU (heterogeneous nuclear ribonucleoprotein U): involved in, IMP PMID:21235343; ISS; IEA
- HES5 (hes family bHLH transcription factor 5): involved in, IMP PMID:19682396
- TRIM6 (tripartite motif containing 6): involved in, IEA
- HES1 (hes family bHLH transcription factor 1): involved in, IMP PMID:19682396
- ZFP36L2 (ZFP36 like 2 zinc finger CCCH-type): involved in, ISS; IEA
- YTHDF2 (YTH N6-methyladenosine RNA binding protein F2): involved in, IMP PMID:32169943
- JAG1 (jagged canonical Notch ligand 1): involved in, IMP PMID:19682396
- NOTCH1 (notch receptor 1): involved in, IMP PMID:19682396

Further genes annotated to more specific terms (8):
REST PRICKLE1 TMSB4X GSK3B HSPA9 N4BP2L2 NFE2L2 TCF15
